keratinization
Homo sapiens, Gene Ontology annotations

The process in which the cytoplasm of the outermost cells of the vertebrate epidermis is replaced by keratin. Keratinization occurs in the stratum corneum, feathers, hair, claws, nails, hooves, and horns.

Identifier: GO:0031424
Parent terms: is a multicellular organismal process; part of keratinocyte differentiation
Child terms with annotated genes: cornification (14)
Aspect: biological process
Evidence codes: IBA biological aspect of ancestor; IDA direct assay; IEA electronic annotation; IMP mutant phenotype; ISS sequence or structural similarity; TAS traceable author statement

Genes annotated directly (4):
- KRT2 (keratin 2): involved in, IDA PMID:12598329; IBA
- CDH3 (cadherin 3): involved in, IMP (occurs in hair follicle) PMID:22696062
- CASP14 (caspase 14): involved in, TAS PMID:18309324
- KRT16 (keratin 16): involved in, ISS; IEA

Genes annotated directly: involved in, IBA (24):
- KRT1 (keratin 1)
- KRT3 (keratin 3)
- KRT4 (keratin 4)
- KRT5 (keratin 5)
- KRT6A (keratin 6A)
- KRT6B (keratin 6B)
- KRT6C (keratin 6C)
- KRT7 (keratin 7)
- KRT71 (keratin 71)
- KRT72 (keratin 72)
- KRT73 (keratin 73)
- KRT74 (keratin 74)
- KRT75 (keratin 75)
- KRT76 (keratin 76)
- KRT77 (keratin 77)
- KRT78 (keratin 78)
- KRT79 (keratin 79)
- KRT80 (keratin 80)
- KRT81 (keratin 81)
- KRT82 (keratin 82)
- KRT83 (keratin 83)
- KRT84 (keratin 84)
- KRT85 (keratin 85)
- KRT86 (keratin 86)

Genes annotated directly: involved in, IEA (4):
IVL, KRTAP6-1, KRTAP6-2, KRTAP6-3

Further genes annotated to more specific terms (11):
- CERS3 (ceramide synthase 3)
- LIPN (lipase family member N)
- LIPM (lipase family member M)
- FLG (filaggrin)
- KRT10 (keratin 10)
- KLK5 (kallikrein related peptidase 5)
- LIPK (lipase family member K)
- TGM1 (transglutaminase 1)
- SPRR2E (small proline rich protein 2E)
- PI3 (peptidase inhibitor 3)
- SPRR1A (small proline rich protein 1A)
